Cataract
Homo sapiens, Human Protein Atlas

Genes (98):
- ABHD12 (abhydrolase domain containing 12, lysophospholipase)
- ABHD5 (abhydrolase domain containing 5, lysophosphatidic acid acyltransferase)
- AGK (acylglycerol kinase)
- AGPS (alkylglycerone phosphate synthase)
- ARL2 (ARF like GTPase 2)
- BFSP1 (beaded filament structural protein 1)
- BFSP2 (beaded filament structural protein 2)
- CHMP4B (charged multivesicular body protein 4B)
- CLPB (ClpB family mitochondrial disaggregase)
- COL11A1 (collagen type XI alpha 1 chain)
- COL2A1 (collagen type II alpha 1 chain)
- COPB1 (coat protein complex I subunit beta 1)
- CRYAA (crystallin alpha A)
- CRYAB (crystallin alpha B)
- CRYBA1 (crystallin beta A1)
- CRYBA2 (crystallin beta A2)
- CRYBA4 (crystallin beta A4)
- CRYBB1 (crystallin beta B1)
- CRYBB2 (crystallin beta B2)
- CRYBB3 (crystallin beta B3)
- CRYGB (crystallin gamma B)
- CRYGC (crystallin gamma C)
- CRYGD (crystallin gamma D)
- CRYGS (crystallin gamma S)
- CTDP1 (CTD phosphatase 1)
- CYP27A1 (cytochrome P450 family 27 subfamily A member 1)
- DKC1 (dyskerin pseudouridine synthase 1)
- DMPK (DM1 protein kinase)
- DNMBP (dynamin binding protein)
- EBP (EBP cholestenol delta-isomerase)
- EPG5 (ectopic P-granules 5 autophagy tethering factor)
- EPHA2 (EPH receptor A2)
- ERCC1 (ERCC excision repair 1, endonuclease non-catalytic subunit)
- ERCC2 (ERCC excision repair 2, TFIIH core complex helicase subunit)
- ERCC6 (ERCC excision repair 6, chromatin remodeling factor)
- FAR1 (fatty acyl-CoA reductase 1)
- FOXE3 (forkhead box E3)
- FTL (ferritin light chain)
- FYCO1 (FYVE and coiled-coil domain autophagy adaptor 1)
- GALK1 (galactokinase 1)
- GALT (galactose-1-phosphate uridylyltransferase)
- GCNT2 (glucosaminyl (N-acetyl) transferase 2 (I blood group))
- GFER (growth factor, augmenter of liver regeneration)
- GJA1 (gap junction protein alpha 1)
- GJA3 (gap junction protein alpha 3)
- GJA8 (gap junction protein alpha 8)
- GLS (glutaminase)
- GNPAT (glyceronephosphate O-acyltransferase)
- HMX1 (H6 family homeobox 1)
- HSF4 (heat shock transcription factor 4)
- HYCC1 (hyccin PI4KA lipid kinase complex subunit 1)
- IARS2 (isoleucyl-tRNA synthetase 2, mitochondrial)
- INPP5K (inositol polyphosphate-5-phosphatase K)
- KCNA4 (potassium voltage-gated channel subfamily A member 4)
- KCNJ13 (potassium inwardly rectifying channel subfamily J member 13)
- LEMD2 (LEM domain nuclear envelope protein 2)
- LIM2 (lens intrinsic membrane protein 2)
- LONP1 (lon peptidase 1, mitochondrial)
- LSS (lanosterol synthase)
- MAF (MAF bZIP transcription factor)
- MED27 (mediator complex subunit 27)
- MIP (major intrinsic protein of lens fiber)
- MSMO1 (methylsterol monooxygenase 1)
- MT-CYB (mitochondrially encoded cytochrome b)
- MVK (mevalonate kinase)
- MYH9 (myosin heavy chain 9)
- NHS (NHS actin remodeling regulator)
- NOP10 (NOP10 ribonucleoprotein)
- NUP188 (nucleoporin 188)
- OCRL (OCRL inositol polyphosphate-5-phosphatase)
- OPA3 (outer mitochondrial membrane lipid metabolism regulator OPA3)
- PANK4 (pantothenate kinase 4 (inactive))
- PEX7 (peroxisomal biogenesis factor 7)
- PHYH (phytanoyl-CoA 2-hydroxylase)
- PIK3C2A (phosphatidylinositol-4-phosphate 3-kinase catalytic subunit type 2 alpha)
- PISD (phosphatidylserine decarboxylase)
- PITX3 (paired like homeodomain 3)
- PSMC3 (proteasome 26S subunit, ATPase 3)
- RAB3GAP1 (RAB3 GTPase activating protein catalytic subunit 1)
- RAB3GAP2 (RAB3 GTPase activating non-catalytic protein subunit 2)
- RDH11 (retinol dehydrogenase 11)
- RECQL4 (RecQ like helicase 4)
- SIPA1L3 (signal induced proliferation associated 1 like 3)
- SIX6 (SIX homeobox 6)
- SLC16A12 (solute carrier family 16 member 12)
- SLC2A1 (solute carrier family 2 member 1)
- SLC33A1 (solute carrier family 33 member 1)
- SMG8 (SMG8 nonsense mediated mRNA decay factor)
- SRD5A3 (steroid 5 alpha-reductase 3)
- TDRD7 (tudor domain containing 7)
- TKFC (triokinase and FMN cyclase)
- TRPM3 (transient receptor potential cation channel subfamily M member 3)
- UNC45B (unc-45 myosin chaperone B)
- VCAN (versican)
- VIM (vimentin)
- VPS4A (vacuolar protein sorting 4 homolog A)
- VSX2 (visual system homeobox 2)
- WFS1 (wolframin ER transmembrane glycoprotein)
